Relations of Homo sapiens FOXL2 in MSigDB transcription factor motif sets, through Pathway Commons

FOXL2 has its expression controlled by JUN; MAZ; SP1; TCF3; TFCP2; ZEB1.